# DDR2 (discoidin domain receptor tyrosine kinase 2)

Organism: Homo sapiens
Source: KEA3, prePPI library
Content: binding partners predicted by PrePPI

Interacting proteins (530):
TTBK2 FGFR3 RHOB RHOA JAM2 PRKCB ACVR1 BMPR1A FRS2 KIT CBLB JAK1 APP RPS6KA4 STK17A PRP4K NCK2 CSK AKT2 RPS6KA2 PRKAB1 CAMK1 MAP3K5 MAP3K11 NEK7
GLI3 ABTB2 ANKRD29 CAB39 LAMB1 FGFR2 DDR1 MAP3K15 STK38 NTRK2 PRRX2 MAP2K1 LRRK1 TYK2 PEAK1 FER CACNA2D1 HMCN1 ANTXR1 ANKRD50 HNRNPA2B1 CDK14 PDX1 ROR1 CILP
MARK2 PRKG1 HOXD13 MAPKAPK2 PAK1 ANKRD37 STK38L EPHB6 SPEG SRPK2 EPHA7 PRKAA1 VRK3 GNAQ EPHB3 COL14A1 ZAP70 HSP90AA1 MAPK8 CALU CCNB1 KDM6B PPARG TNS2 PRKCH
INPPL1 ANK2 KDR PHKG2 STAT5A MAP4K3 PDGFRL LIMK1 PRKG2 GSK3A MAP4K4 CELSR1 MATK MAP4K5 MAP3K3 STK4 PTK2B POMK PTPN11 NKX2-6 PMP22 LAMA4 ASB1 YWHAG CDK11A
CLIP3 SNRK ITGA5 AXL ARRB2 SRC SIK1 MED1 MAP3K8 RPS6KA5 DAPK1 PLK2 ABI1 VCAM1 CHUK STK11 ALPK2 CDKN2A PRKCG NOTCH1 SGK1 ROR2 IKBKB PLS3 NPM1
INSR MAP3K7 ANKMY2 MFGE8 CDK6 PSKH1 CTNNB1 SGK3 IKBKE DAPK2 TNS1 CDK4 BMX NEK6 COL1A1 PRRX1 IBTK LCP2 FGFR1 NEDD4 GOLT1B GNAL NPR2 PRKD1 ESR2
ANKEF1 LATS1 EPS8 EPHA6 DYRK4 ITK PPFIA2 STK32C PRKAR2A DDX3X RUNX1T1 HSP90AB1 IL6ST TXK CCNT1 KSR1 STK36 NCK1 DLG1 PDCD1LG2 FLT1 SLK CSF1R DLX5 YWHAB
LAMC1 GABPB2 BLK GRB14 PDGFRB CCNL2 RIPK1 CDC42BPA PPFIA4 AURKA MAP4K2 CDC42BPG RAI14 PRKACA PPP1R12A INSRR CAMK2D CCDC80 DOK1 RPS6KA6 CCNA2 PRKCI TAOK3 ATM MAPK15
PRKCQ SRMS CDK5R1 CDH2 ATXN1 HDAC2 TBX18 PDGFRA COL6A1 CLK4 NTRK3 PRKACB BMPR2 PRKCE PKMYT1 YWHAZ MEF2C MAP3K14 HDAC4 FRK TIE1 BCAR1 MYLK SMAD3 CAMK2G
ESR1 CSNK2A3 FLNA PIK3R3 CAMK2B ITGBL1 CILK1 MADD MYC LYN PPARD FKBP10 TRIB3 AGGF1 PTPRG BOC KALRN MUSK MARK1 PBX1 SYK LAMB2 CHORDC1 HHEX NR2F2
SOCS2 EPHB4 AKT1 NUAK1 PRKD2 RIPK3 ESYT2 DMPK RIPK2 MAP3K6 RARG HCK BUB1 THBS2 ABL2 EPHA10 SOCS3 FGR EPHB2 IRAK1 COL12A1 COL3A1 PDPK1 CHEK1 RAC2
NRP1 CASK MOS RYK IGFBP5 MAPKAPK5 GAB2 GRB7 SOCS5 OXSR1 CDH11 FGF7 SHC3 MAP3K4 GNAI2 ULK2 PHKG1 GRB10 PRKAA2 PKN1 SOCS1 CD81 STAT1 ASB10 CDK13
MAP2K6 CDH1 DCLK1 TGFBR1 ILK ZFYVE9 VSX2 FAT4 ROS1 ARAF CSNK1D HSPA4 CDC42BPB ERBB2 LATS2 IRAK3 HIPK2 TGFBR2 EZR EPHA1 ANKRD10 BRAF ERN1 NRK RND1
FLT4 NEK8 CNPPD1 KIDINS220 COL6A3 STK26 RAF1 NTRK1 GUCY2F COL5A1 BRSK1 RET STAT3 VDR PARVA MAST1 EPHA4 RPS6KA3 DYRK1A JAK3 ABL1 GNA14 PRKACG MAP3K2 COL1A2
CLK2 STK32B CD8A NEK9 TANC1 DAPK3 MAP3K20 PRKAR2B FES FN1 PAK3 EPHA3 MAP2K5 COL6A2 CLK3 MSN BMPR1B FOXF1 GRK1 RHOC CDC37 HRAS FYN MAST4 JAK2
HLX STK40 KAZALD1 STAT5B PLK3 MAPK3 ELAVL1 RPS6KB1 TAOK1 ITGA4 ERBB3 NLK WDR11 ULK1 MAP2K3 AURKC NEK10 CNTN3 PRKCD GRB2 MARK3 PTPRF GNB1 MAP2K7 AMHR2
CSNK1E MMP14 RND3 PAK2 RHOQ STRADB AKT3 PIK3R1 LCK STAT6 MAP3K10 CSNK1A1 IGF1R PLK1 MAPK14 RARA MAP3K12 ADRB2 PLK5 GNAO1 MAPK1 CAMKK2 YWHAQ YES1 STK25
SGK2 HNF4A EIF2AK2 EPHA2 RPS6KA1 SHC1 KRAS STK24 ANKK1 ALK CSNK2A2 CDKN2C CCNYL3 PTK7 PRKCA PPP1R27 PGR TNNI3K THRA NRAS MXRA8 ERBB4 GSK3B ISLR DVL1
MAPK6 PXK KSR2 CCND3 LRRK2 PRKD3 NOTCH2 PLEKHA7 IRS1 TP53 EGFR MYO3B NRBP1 FGFR4 CDKN1A COL11A2 CDK1 ROCK2 EPHB1 CDK9 GRK5 AAK1 TNK2 CDK2 PKN2
STK16 SIK2 DYNC2LI1 PTK2 TRAF6 STK3 CAMK2A CSNK2A1 FKBP9 DSTYK EP300 TSSK1B CAMKK1 EPHA5 GRK4 SH2B2 RBFOX2 TRIO CNTD1 RASA1 FOXO1 GIT2 LTK CBL GRK2
NID1 CCND1 EPHA8 DYRK1B PCDH18 BRCA1 ROCK1 GNB4 NPR1 SFN HDAC1 CAB39L AEBP1 MAP3K1 TEK PRKCZ MET AR BTK TNS3 GLI2 YWHAE SPTBN1 TEC ACVRL1
CDK5 CCND2 TESK1 MAP4K1 FBLN5
